# nuclear polyadenylation-dependent CUT catabolic process

Organism: Caenorhabditis elegans
Source: Gene Ontology annotations
Aspect: biological process
Evidence codes: IBA biological aspect of ancestor

The chemical reactions and pathways occurring in the nucleus and resulting in the breakdown of a cryptic unstable transcript (CUT), initiated by the enzymatic addition of a sequence of adenylyl residues (polyadenylation) at the 3' end the target CUT.

Genes annotated directly (1):
- crn-3 (Exosome complex component 10 homolog): involved in, IBA

Identifier: GO:0071039
Parent terms: is a nuclear RNA surveillance; is a CUT catabolic process
